S-adenosylmethionine metabolic process
Rattus norvegicus, Gene Ontology annotations

The chemical reactions and pathways involving S-adenosylmethionine, S-(5'-adenosyl)-L-methionine, an important intermediate in one-carbon metabolism.

Identifier: GO:0046500
Synonyms: S-adenosyl methionine metabolic process; S-adenosyl methionine metabolism; S-adenosylmethionine metabolism; SAM metabolic process
Parent terms: is a sulfur compound metabolic process
Child terms with annotated genes: S-adenosylmethionine biosynthetic process (5); L-methionine cycle (10); S-adenosylmethionine catabolic process (3)
Aspect: biological process
Evidence codes: IBA biological aspect of ancestor; IDA direct assay; IEA electronic annotation; IEP expression pattern; IMP mutant phenotype; ISO sequence orthology

Genes annotated directly (7):
- Amd1 (adenosylmethionine decarboxylase 1): involved in, IDA PMID:1415709; IDA PMID:21048303
- Bhmt2 (betaine-homocysteine S-methyltransferase 2): involved in, ISO
- Gnmt (glycine N-methyltransferase): involved in, IMP PMID:10756111; IMP PMID:12054489; IBA; IEA; 1 more
- Hnmt (histamine N-methyltransferase): involved in, IDA PMID:15739896
- Mthfr (methylenetetrahydrofolate reductase): involved in, IEP PMID:1201245
- Pemt (phosphatidylethanolamine N-methyltransferase): involved in, IDA PMID:8344945
- Prmt1 (protein arginine methyltransferase 1): involved in, IDA PMID:12737817

Genes annotated directly: involved in, IEA (13):
Suv39h1 Smyd3 Kmt5a Setdb1 Kmt5al1 Setd7 Mettl14 Nnmt ENSRNOG00000063631 Dot1l Inmt Mettl1 Suv39h2

Shown not to apply (1):
- Bhmt (betaine-homocysteine S-methyltransferase): involved in, ISO

Further genes annotated to more specific terms (16):
- Mat1a (methionine adenosyltransferase 1A)
- Pcmt1 (protein-L-isoaspartate (D-aspartate) O-methyltransferase 1)
- Mri1 (methylthioribose-1-phosphate isomerase 1)
- ENSRNOG00000063861
- Adi1 (acireductone dioxygenase 1)
- Mat2a (methionine adenosyltransferase 2A)
- Apip (APAF1 interacting protein)
- Gamt (guanidinoacetate N-methyltransferase)
- Mettl16 (methyltransferase 16, RNA N6-adenosine)
- Mat2b (methionine adenosyltransferase 2 non-catalytic beta subunit)
- Mtap (methylthioadenosine phosphorylase)
- Ahcy (adenosylhomocysteinase)
- Mat2al1 (methionine adenosyltransferase 2A like 1)
- Mtrr (5-methyltetrahydrofolate-homocysteine methyltransferase reductase)
- Enoph1 (enolase-phosphatase 1)
- Ahcyl1 (adenosylhomocysteinase-like 1)
